Organism: Homo sapiens
Source: Harmonizome dataset TargetScan Predicted Nonconserved microRNA Targets
Set type: microRNA
Association: target gene-microRNA associations predicted using nonconserved miRNA seed sequences
Measurement: association by computational motif search

Genes (330):
NPAP1, CUL4A, FHIP1A, CLLU1-AS1, MCTP2, ABI1, S100A7A, FBXO43, TCF20, HSP90AA1, DCAF8L1, PDK3, GALNT15, HINT3, PIGK, C9orf152, TSPYL6, GPR171, ACSM2B, NDUFC2, PARP9, ATP13A4, WSCD1, GRAMD2A, PLA2R1,
ZNF300, ZNF561, MSMO1, CALHM2, ZW10, MATCAP1, INSM2, SPART, EXOC2, OAS2, PGAP2, DAB2, IQCE, YRDC, COX15, CRISPLD1, SPINK1, NIBAN1, ACSBG1, THSD4, RNGTT, ZNF705D, SLC18B1, AHRR, AKR7A2,
SPMIP4, ERF, DDX54, GEMIN2, CYCS, ZNF324B, ZBTB3, SLC37A4, ZNF562, TERF1, STAT3, RMP64, KRABD5, CCT4, TRADD, CAMLG, SLC35G1, ZNF792, SLC26A7, COPZ2, AEBP2, FOXD4L6, FOXD4L3, SLC7A13, SP1,
CDC5L, SUPT7L, DAND5, RASSF8, SMIM3, PISD, SPR, GBA3, ATF5, GDAP1L1, EFNA1, NEDD1, PLEKHA6, NFKBIZ, SERPINB6, ZNF148, TMEM245, PTPN20, LYRM7, TMEM234, ZNF440, ZNF705A, FGFBP3, PPAT, FOXF1,
SRXN1, DNAJC6, TLCD2, CEP170, KMT5B, RBM12B, LYPLA2, ASXL1, NID1, SH3D19, MAX, PTK6, SIGLEC5, SLBP, ABCF1, TNFAIP3, METTL27, HDIP1, SLC27A1, HOOK1, ZNF816-ZNF321P, LYSMD4, MAST4, BCL2L2-PABPN1, MAL2,
OPRM1, PABPN1, TRAF5, TSTD3P, TNK2, L3MBTL2, GLI2, CSRP1, SGO2, DPPA2, DSG1, GNAL, NIPA2, KRT71, ARSD, CTPS2, CCN2, SOS1, CEMIP, RWDD2B, P2RY13, KCTD18, KIF1B, CKAP2, KRTAP2-1,
GOLPH3L, ABCA13, PAFAH1B2, TRIM68, SCO1, SHE, FANCI, RPL10, ATP5IF1, ZYG11A, MAPKAPK3, SMIM21, CHRNA1, VPS52, DORIP1, VAMP3, MOCS3, TANGO6, ESYT2, ZCCHC7, ATP8A1, BEND7, VPS39, EPHB3, MVB12B,
RIOK3, PDK4, NOC3L, IGDCC3, MRPS6, FAIM2, PSMF1, PRPF18, ARHGEF7, PELI1, IRS2, HMMR, TIGIT, ASB6, TRPC5, ZNF548, FNDC7, POLE3, EPB41, LUC7L3, TMEM26, BUB1B, AMN, CHMP1B, NUDT10,
PHF12, ABCB11, RPL27A, ZNF318, DNAJA4, AKAP19, SFRP4, USP36, CCNG2, ZNF805, SOCS7, PLEKHG4, MCMDC2, B4GALT6, RNASEH2B, UACA, LDHAL6A, SCHIP1, MEFV, ARPP21, HAND2, IQCJ-SCHIP1, SLC33A1, TP53TG3C, JUN,
CDC42SE2, TNFRSF9, FLG2, CHD2, C17orf100, RNF25, ATRNL1, RAB26, STARD7-AS1, CHCHD1, CCDC47, ZNF611, SLC35A5, TDRD1, KCNE4, BID, PTGDR, ARHGEF10L, STX2, MAP3K15, SLC36A3, PPTC7, PDE1A, SRD5A3, MR1,
SH2D4B, HECTD3, CORIN, NR6A1, GMPR2, NCK1, STX11, RAP2C, NRBP2, USP13, UBA5, LYZ, AKAP11, IDH3A, HNMT, NECAP2, SET, SP8, MPIG6B, VSIR, TRUB1, CLEC10A, HEXIM2, RCCD1, ALS2,
RNF214, PCNX1, CWC27, ZKSCAN4, RS1, SRGAP2, PRICKLE1, SEPTIN4, VSX1, FKBP1A, SLC25A36, C5, COG5, TARDBP, RNF125, PTGR2, SH3GLB1, SEC22B, SCARA5, AMMECR1L, COA3, CR1, ENAH, TRIM44, KLHL24,
C1orf116, INTS2, FRA10AC1, HCP5, NEUROD4, WLS, DPY19L4, IRX5, NPY, TPO, EPB41L4A, CFLAR, USP46, FBXL7, PELI2, RHBDD2, RUFY2, SHC1, FSD1L, SRY, CISD2, GID8, GPN1, ZNF419, HS3ST1,
BCLAF1, NEK8, PSKH1, TCEAL6, DTX4

Gene set: hsa-miR-4753-5p
Link: http://www.targetscan.org/cgi-bin/targetscan/vert_70/targetscan.cgi?mirg=hsa-miR-4753-5p
